GO term: tropomyosin binding
Species: Mus musculus
Database: Gene Ontology annotations
Description: Binding to tropomyosin, a protein associated with actin filaments both in cytoplasm and, in association with troponin, in the thin filament of striated muscle.
Identifier: GO:0005523
Parent terms: is a cytoskeletal protein binding
Aspect: molecular function
Evidence codes: IBA biological aspect of ancestor; IDA direct assay; IEA electronic annotation; IPI physical interaction; ISO sequence orthology; ISS sequence or structural similarity; NAS non-traceable author statement

Genes annotated directly (14):
- Lmod2 (leiomodin 2 (cardiac)): enables, IEA; IBA; ISO
- Tmod3 (tropomodulin 3): enables, IDA PMID:20368620; IEA; IBA
- Nebl (nebulette): enables, ISO
- S100a6 (S100 calcium binding protein A6 (calcyclin)): enables, IEA; ISO
- Tnnt3 (troponin T3, skeletal, fast): contributes to, ISO | enables, IBA; ISO
- Lmod3 (leiomodin 3 (fetal)): enables, IEA; IBA; ISO
- Pycard (PYD and CARD domain containing): enables, IEA; ISO
- Smtnl1 (smoothelin-like 1): enables, IPI with UniProtKB:P04268, UniProtKB:P19352 PMID:22424482
- Tnnt2 (troponin T2, cardiac): enables, ISS; IBA; ISO
- Tmod2 (tropomodulin 2): enables, IEA; ISO; IBA
- Tmod1 (tropomodulin 1): enables, IDA PMID:20368620; IEA; IBA; ISO
- Lmod1 (leiomodin 1 (smooth muscle)): enables, IEA; IBA
- Tmod4 (tropomodulin 4): enables, IDA PMID:20368620; IEA; IBA
- Tnnt1 (troponin T1, skeletal, slow): enables, IBA; ISO

Complexes and other annotated entities (1):
- Cardiac troponin complex: enables, NAS PMID:31954841
